SNRPD2P1 (Homo sapiens): relations recorded in curated interaction databases

SNRPD2P1 interacts with AGO4 (BioGRID) [PMID 19167051]; CDK9 (BioGRID) [PMID 17643375]; MEPCE (BioGRID) [PMID 17643375]; YWHAZ (BioGRID) [PMID 15324660].